Kinase: NTRK1 (neurotrophic receptor tyrosine kinase 1)
Organism: Homo sapiens
Source: PTMsigDB
Category: kinase substrate sites from in vitro kinase-to-phosphosite screens

Substrates and sites (101):
- ABLIM1 (actin binding LIM protein 1): Y57
- ACO2 (aconitase 2): Y42; Y45
- ACP1 (acid phosphatase 1): Y132
- ACTB (actin beta): S365
- ANP32A (acidic nuclear phosphoprotein 32 family member A): Y148
- ARHGAP12 (Rho GTPase activating protein 12): Y243
- ARHGEF10 (Rho guanine nucleotide exchange factor 10): Y1244
- BLMH (bleomycin hydrolase): Y284
- CALU (calumenin): Y275
- CAMSAP2 (calmodulin regulated spectrin associated protein family member 2): Y634
- CAND1 (cullin associated and neddylation dissociated 1): Y6
- CAP1 (cyclase associated actin cytoskeleton regulatory protein 1): Y43
- CDC5L (cell division cycle 5 like): Y459
- CDK6 (cyclin dependent kinase 6): Y24
- CLINT1 (clathrin interactor 1): Y159
- COPA (coat protein complex I subunit alpha): Y249
- CPSF6 (cleavage and polyadenylation specific factor 6): Y317
- CTH (cystathionine gamma-lyase): Y60
- CTNND1 (catenin delta 1): Y865
- DNAJC2 (DnaJ heat shock protein family (Hsp40) member C2): Y90
- DSTN (destrin, actin depolymerizing factor): Y82; Y85
- EIF4A3 (eukaryotic translation initiation factor 4A3): Y155
- EMD (emerin): Y161; Y167
- ERP29 (endoplasmic reticulum protein 29): Y64; Y66
- FH (fumarate hydratase): Y448
- FLNA (filamin A): Y2371
- GADD45GIP1 (GADD45G interacting protein 1): Y166
- GARS1 (glycyl-tRNA synthetase 1): Y453
- GDI1 (GDP dissociation inhibitor 1): S222
- GYG1 (glycogenin 1): Y315
- H0Y6A0: Y196
- H2BC13 (H2B clustered histone 13): Y38
- HMGB1 (high mobility group box 1): Y16
- HNRNPDL (heterogeneous nuclear ribonucleoprotein D like): S8
- HNRNPM (heterogeneous nuclear ribonucleoprotein M): Y64
- HNRNPU (heterogeneous nuclear ribonucleoprotein U): S780; Y506
- HSP90AB1 (heat shock protein 90 alpha family class B member 1): S615
- HSP90B1 (heat shock protein 90 beta family member 1): Y677
- HSPD1 (heat shock protein family D (Hsp60) member 1): S225
- HTATSF1 (HIV-1 Tat specific factor 1): Y650
- IRS2 (insulin receptor substrate 2): Y625; Y632
- ITPA (inosine triphosphatase): S53
- LPP (LIM domain containing preferred translocation partner in lipoma): Y296; Y297
- LTV1 (LTV1 ribosome biogenesis factor): Y301
- MATR3 (matrin 3): S206; S211
- MCM5 (minichromosome maintenance complex component 5): Y248
- NAXE (NAD(P)HX epimerase): Y152
- NTRK1 (neurotrophic receptor tyrosine kinase 1): S579; Y578; Y582
- NUCLEOLIN (nucleolin multifunctional protein): S356; S532
- NUP62 (nucleoporin 62): Y422
- OTUD4 (OTU deubiquitinase 4): Y373
- PA2G4 (proliferation-associated 2G4): S2
- PABPC4 (poly(A) binding protein cytoplasmic 4): Y297
- PDCD6IP (programmed cell death 6 interacting protein): Y223
- PGAM1 (phosphoglycerate mutase 1): S118; S134
- PKM (pyruvate kinase M1/2): S100
- POLR2B (RNA polymerase II subunit B): Y845
- POLR2I (RNA polymerase II subunit I): Y111
- PPP1R11 (protein phosphatase 1 regulatory inhibitor subunit 11): Y64
- PRRC2C (proline rich coiled-coil 2C): Y164
- PSMC1 (proteasome 26S subunit, ATPase 1): Y439
- PSMD9 (proteasome 26S subunit, non-ATPase 9): Y41
- Q9H3K6: S4
- RAB7A (RAB7A, member RAS oncogene family): Y183
- RBCK1 (RANBP2-type and C3HC4-type zinc finger containing 1): Y220
- RBM17 (RNA binding motif protein 17): Y194
- RBM3 (RNA binding motif protein 3): Y118; Y127
- RHOA (ras homolog family member A): Y34
- RNPS1 (RNA binding protein with serine rich domain 1): Y168
- RPL13A (ribosomal protein L13a): Y71
- RPL24 (ribosomal protein L24): S7; S9
- RPL27 (ribosomal protein L27): S39; Y49
- RPL27A (ribosomal protein L27a): S106
- RPL7 (ribosomal protein L7): Y139
- RPLP2 (ribosomal protein lateral stalk subunit P2): S6; Y7
- RPS26 (ribosomal protein S26): S57; Y62
- RPS29 (ribosomal protein S29): S9
- RPS3 (ribosomal protein S3): S35
- SARS2 (seryl-tRNA synthetase 2, mitochondrial): Y52
- SCAMP3 (secretory carrier membrane protein 3): Y35
- SET (SET nuclear proto-oncogene): S108
- SF3B2 (splicing factor 3b subunit 2): Y371
- SFPQ (splicing factor proline and glutamine rich): S491
- SH2D4A (SH2 domain containing 4A): Y131
- SLC1A5 (solute carrier family 1 member 5): Y296
- SLC7A6OS (solute carrier family 7 member 6 opposite strand): Y300
- SLK (STE20 like kinase): Y1194
- SMAP2 (small ArfGAP2): Y13
- SNRNP70 (small nuclear ribonucleoprotein U1 subunit 70): Y146
- SPTLC2 (serine palmitoyltransferase long chain base subunit 2): Y557
- SRSF2 (serine and arginine rich splicing factor 2): S2
- STIP1 (stress induced phosphoprotein 1): S42
- TAGLN2 (transgelin 2): S11; Y8
- TBCB (tubulin folding cofactor B): S59
- TBL1XR1 (TBL1X/Y related 1): Y446
- TKT (transketolase): Y4
- TXNRD1 (thioredoxin reductase 1): Y163
- UPF1 (UPF1 RNA helicase and ATPase): S945
- WARS1 (tryptophanyl-tRNA synthetase 1): Y316
- YRDC (yrdC N6-threonylcarbamoyltransferase domain containing): Y278
- ZNF593 (zinc finger protein 593): S98
